RWJ 52353
Homo sapiens, Probes & Drugs

Targets (5):
- ADRA2A (adrenoceptor alpha 2A): biochemical pActivity 6.59
- ADRA1A (adrenoceptor alpha 1A): biochemical pActivity 6.35
- ADRA2B (adrenoceptor alpha 2B): biochemical pActivity 6.21
- ADRA1B (adrenoceptor alpha 1B): biochemical pActivity 6.35
- ADRA1D (adrenoceptor alpha 1D): biochemical pActivity 6.35
